microRNA set: oligosaccharide-lipid intermediate biosynthetic process (GO:0006490)
Species: Mus musculus
Database: miEAA, GO Annotations indirect mature

microRNAs (19):
mmu-miR-136-5p, mmu-miR-466a-3p, mmu-miR-297b-3p, mmu-miR-541-5p, mmu-miR-34b-5p, mmu-miR-466d-3p, mmu-miR-669m-3p, mmu-miR-381-3p, mmu-miR-26a-5p, mmu-miR-495-3p, mmu-miR-467g, mmu-miR-15a-5p, mmu-miR-190a-5p, mmu-miR-669f-3p, mmu-miR-1192, mmu-miR-539-3p, mmu-miR-466e-3p, mmu-miR-30e-5p, mmu-miR-466n-3p
